# Familial partial paralysis

Organism: Homo sapiens
Source: Enrichr library Rare Diseases AutoRIF Gene Lists
Set type: genes associated with a disease
Resource: https://amp.pharm.mssm.edu/geneshot/

Genes (150):
- MFN2 (mitofusin 2)
- LARS1 (leucyl-tRNA synthetase 1)
- VILL (villin like)
- SCN5A (sodium voltage-gated channel alpha subunit 5)
- VHL (von Hippel-Lindau tumor suppressor)
- RYR2 (ryanodine receptor 2)
- LIPE (lipase E, hormone sensitive type)
- GATA1 (GATA binding protein 1)
- MAP2K6 (mitogen-activated protein kinase kinase 6)
- OSCAR (osteoclast associated Ig-like receptor)
- PDCD10 (programmed cell death 10)
- CYP27A1 (cytochrome P450 family 27 subfamily A member 1)
- MECP2 (methyl-CpG binding protein 2)
- NOTCH4 (notch receptor 4)
- POMC (proopiomelanocortin)
- SCN1A (sodium voltage-gated channel alpha subunit 1)
- APP (amyloid beta precursor protein)
- MMD (monocyte to macrophage differentiation associated)
- SEPTIN9 (septin 9)
- AMN (amnion associated transmembrane protein)
- PRKN (parkin RBR E3 ubiquitin protein ligase)
- SELL (selectin L)
- DCN (decorin)
- MT-ATP6 (mitochondrially encoded ATP synthase 6)
- MVD (mevalonate diphosphate decarboxylase)
- HOXB1 (homeobox B1)
- ALAD (aminolevulinate dehydratase)
- ERG (ETS transcription factor ERG)
- NUCLEOLIN (nucleolin multifunctional protein)
- C19orf12 (chromosome 19 open reading frame 12)
- RYR3 (ryanodine receptor 3)
- TRPV4 (transient receptor potential cation channel subfamily V member 4)
- NAV1 (neuron navigator 1)
- BCR (BCR activator of RhoGEF and GTPase)
- EGR2 (early growth response 2)
- RNF213 (ring finger protein 213)
- CEACAM5 (CEA cell adhesion molecule 5)
- GAA (alpha glucosidase)
- MAL (mal, T cell differentiation protein (MAL blood group))
- PODXL2 (podocalyxin like 2)
- DDIT4 (DNA damage inducible transcript 4)
- NES (nestin)
- HTRA1 (HtrA serine peptidase 1)
- ARHGDIB (Rho GDP dissociation inhibitor beta)
- FA2H (fatty acid 2-hydroxylase)
- KRIT1 (KRIT1 ankyrin repeat containing)
- MAP2K3 (mitogen-activated protein kinase kinase 3)
- MATR3 (matrin 3)
- COL4A1 (collagen type IV alpha 1 chain)
- INHA (inhibin subunit alpha)
- ATP13A2 (ATPase cation transporting 13A2)
- INS (insulin)
- DNM2 (dynamin 2)
- RHOQ (ras homolog family member Q)
- GNAS (GNAS complex locus)
- ITCH (itchy E3 ubiquitin protein ligase)
- ATP1A2 (ATPase Na+/K+ transporting subunit alpha 2)
- KIF1A (kinesin family member 1A)
- PRRT2 (proline rich transmembrane protein 2)
- TMCC1 (transmembrane and coiled-coil domain family 1)
- GJB1 (gap junction protein beta 1)
- RYR1 (ryanodine receptor 1)
- DKC1 (dyskerin pseudouridine synthase 1)
- SRI (sorcin)
- MED12 (mediator complex subunit 12)
- SOD1 (superoxide dismutase 1)
- TG (thyroglobulin)
- ATXN2 (ataxin 2)
- TSC1 (TSC complex subunit 1)
- DONSON (DNA replication fork stabilization factor DONSON)
- PKIB (cAMP-dependent protein kinase inhibitor beta)
- NEFL (neurofilament light chain)
- TRH (thyrotropin releasing hormone)
- CACNA1A (calcium voltage-gated channel subunit alpha1 A)
- MTM1 (myotubularin 1)
- MED1 (mediator complex subunit 1)
- SMN2 (survival of motor neuron 2, centromeric)
- RHOBTB2 (Rho related BTB domain containing 2)
- MYH7 (myosin heavy chain 7)
- C2 (complement C2)
- RAN (RAN, member RAS oncogene family)
- HLA-DRB1 (major histocompatibility complex, class II, DR beta 1)
- HMBS (hydroxymethylbilane synthase)
- SPG7 (SPG7 matrix AAA peptidase subunit, paraplegin)
- FGG (fibrinogen gamma chain)
- RFK (riboflavin kinase)
- CDC42 (cell division cycle 42)
- CCM2 (CCM2 scaffold protein)
- TSC2 (TSC complex subunit 2)
- POLG (DNA polymerase gamma, catalytic subunit)
- C7 (complement C7)
- NAPB (NSF attachment protein beta)
- SLN (sarcolipin)
- NUAK1 (NUAK family kinase 1)
- TBK1 (TANK binding kinase 1)
- TANK (TRAF family member associated NFKB activator)
- FGA (fibrinogen alpha chain)
- PGM1 (phosphoglucomutase 1)
- NF1 (neurofibromin 1)
- ERBB2 (erb-b2 receptor tyrosine kinase 2)
- HLA-B (major histocompatibility complex, class I, B)
- F2 (coagulation factor II, thrombin)
- PRX (periaxin)
- SOST (sclerostin)
- C3 (complement C3)
- PSEN1 (presenilin 1)
- GAN (gigaxonin)
- MPZ (myelin protein zero)
- FAP (fibroblast activation protein alpha)
- BSCL2 (BSCL2 lipid droplet biogenesis associated, seipin)
- BTD (biotinidase)
- KIF1C (kinesin family member 1C)
- RHOH (ras homolog family member H)
- C6 (complement C6)
- PSEN2 (presenilin 2)
- L1CAM (L1 cell adhesion molecule)
- PMP22 (peripheral myelin protein 22)
- ABCD1 (ATP binding cassette subfamily D member 1)
- MTHFR (methylenetetrahydrofolate reductase)
- RHO (rhodopsin)
- CYP7B1 (cytochrome P450 family 7 subfamily B member 1)
- GDAP1 (ganglioside induced differentiation associated protein 1)
- ROBO3 (roundabout guidance receptor 3)
- MAPK14 (mitogen-activated protein kinase 14)
- VCP (valosin containing protein)
- NF2 (NF2, moesin-ezrin-radixin like (MERLIN) tumor suppressor)
- GFAP (glial fibrillary acidic protein)
- STIM1 (stromal interaction molecule 1)
- AFP (alpha fetoprotein)
- KIF5A (kinesin family member 5A)
- HRC (histidine rich calcium binding protein)
- PI3 (peptidase inhibitor 3)
- GLA (galactosidase alpha)
- KLF15 (KLF transcription factor 15)
- PRNP (prion protein (Kanno blood group))
- NOTCH3 (notch receptor 3)
- POLE (DNA polymerase epsilon, catalytic subunit)
- SPAST (spastin)
- TTR (transthyretin)
- PLXNA1 (plexin A1)
- AIP (AHR interacting HSP90 co-chaperone)
- CAV2 (caveolin 2)
- SMN1 (survival of motor neuron 1, telomeric)
- PAX3 (paired box 3)
- MTMR2 (myotubularin related protein 2)
- COIL (coilin)
- UST (uronyl 2-sulfotransferase)
- PER1 (period circadian regulator 1)
- MPG (N-methylpurine DNA glycosylase)
- PIP (prolactin induced protein)
